PMC11525618-mmc1.pdf-151-IRF9_IRF9
Homo sapiens, Harmonizome dataset Rummagene Transcription Factor Associations 2026

Study: PMC11525618
Set type: transcription factor
Association: gene-transcription factor associations from automated text-mining of biomedical literature
Measurement: association by text-mining

Genes (11):
- ETV2 (ETS variant transcription factor 2)
- NFYC (nuclear transcription factor Y subunit gamma)
- RELA (RELA proto-oncogene, NF-kB subunit)
- ETV5 (ETS variant transcription factor 5)
- E2F3 (E2F transcription factor 3)
- MGA (MAX dimerization protein MGA)
- ZEB1 (zinc finger E-box binding homeobox 1)
- NR2C1 (nuclear receptor subfamily 2 group C member 1)
- RXRB (retinoid X receptor beta)
- ZNF143 (zinc finger protein 143)
- STAT1 (signal transducer and activator of transcription 1)
